Organism: Mus musculus (genes given as human orthologs)
Source: Harmonizome dataset Allen Brain Atlas Adult Mouse Brain Tissue Gene Expression Profiles
Set type: tissue
Association: gene-tissue associations by differential expression of gene across tissues
Measurement: gene expression by in situ hybridization

High expression (1067):
TAF4B, ZBBX, CFAP52, SPAG8, RSPH4A, HARBI1, AS3MT, ZNF467, FSIP1, TM4SF1, SPP2, CA3, CCDC60, ITGA2B, SLC25A18, AGTRAP, CHEK2, DNAH6, SNTB1, KIF27, DRC2, C20orf96, DEF8, RWDD3, ARMC3,
DRC9, RPL26, TTLL6, YWHAG, CPNE3, ODAD2, STOML3, C2orf81, CFAP141, LRATD2, APOBEC2, TEKT4, SUCLG2, PKD2L2, VWA3A, GABBR1, DNAH5, DNAI3, LRRC18, USH2A, CACFD1, PCDHGB6, C22orf23, CDHR4, SYK,
ENKUR, TOM1L1, MDH1B, RASSF1, SPDEF, IFT81, LEFTY2, TSPAN6, PCDHGB7, ODAD3, CFAP100, EEF2KMT, CFAP43, LCA5, DRC1, DDX3X, DRC3, RAB34, CTNNA3, NHLRC3, TRIM8, TULP3, RIIAD1, NR0B1, FADS1,
RBPMS, TMEM39B, DNAH9, ICE2, EME1, COLEC10, TDRD1, TTC29, CIMIP5, HMCN1, MYNN, PAX3, CHRNA3, PDS5A, DALRD3, FRMPD2, PPIL6, RBIS, NPR1, PRDX6, GPR179, BDH2, NKAIN3, LOC100130301, NUP133,
NUPR2, STK3, FXYD3, DNAH12, CRELD2, CFAP221, IFT122, MAP10, UBAP2, MEIG1, B3GNT1, RPGR, FHAD1, SAXO2, USP53, ZNF879, SPATA18, AMN1, ANXA2, GOT1L1, CPD, AXIN2, TMEM216, ANKUB1, HIPK1,
PIGB, GALNT7, ETV4, KCNK15, LYRM2, CCR8, PTGDR2, ANKRD44, JPT2, NAALADL2, MRO, PCED1B, PDIA4, C11orf65, GON4L, GDF6, IZUMO3, AKAP14, KRT75, UGT2A2, NADK, PUF60, CCSER1, SPACA9, TBC1D16,
ZNF23, MORN5, SLC51B, CCDC171, ARV1, MORC3, FOXJ1, NFKB2, CEP128, GABPB2, MRRF, OR52D1, GK5, TMEM107, ZNF780A, ATE1, HOATZ, TXNIP, ENPP1, KIFC2, KDM4D, PCDHGB4, KLHL41, CHCHD1, VPS18,
ARMCX1, TEX9, MYF5, COQ3, SPEF1, SPRYD7, SSPOP, INSL6, CNPY4, SLC15A3, CFAP410, HDHD3, COQ4, PTBP1, OR9A2, HVCN1, DYNLT4, CFAP54, SPAG6, NECAB3, WDR27, FXR2, CFAP157, CFAP161, CRB2,
HAUS1, DYDC2, OR2AG1, CASKIN1, VRK1, HSD17B6, CCDC89, CCDC191, CYC1, DNAJC4, SQLE, DUSP11, HINT3, KRTCAP3, EMP1, TYMP, RPL27, NIPAL2, SPMAP1, ZAP70, OR6N1, PIERCE1, USP19, MON1B, OR5AR1,
GNPDA2, MESP1, SERPIND1, MGAT4C, NPR2, CA9, STPG4, FCN1, KCTD14, PDIA2, ALG14, KMT2E, PDE6C, BCAR3, HSP90B1, XKR8, COL11A2, DNAI7, DGAT1, IKZF4, GKN1, TK1, BMPR1B, USP31, LPAR5,
NEXN, PGAP4, USF3, CTRL, ARRDC3, SLC35E3, COL15A1, ARL4A, WWTR1, RPL27A, IQUB, WDR83, FEM1B, SHC3, OSBPL1A, IFT27, FAM161B, TMEM8B, CWC25, RFX7, MORN3, PDXK, VWA3B, CKAP2, CD109,
CCDC180, ZDHHC1, DYNC2I1, LOC730159, TTC27, OR1J1, RALGAPB, PDCD1LG2, KCTD8, ZNF777, CD69, ZNF286A, RAD23B, CNTRL, CDKN3, WWP2, LAMP2, RFC1, VCF1, MARVELD1, MORF4L1, MYCBP, GDF5, MAN2B2, CSNK1G3,
SEC24D, AGBL5, TUBGCP3, CHIA, DNAJC17, MSX1, PADI4, TMPO, GMNC, NADK2, KLK12, CR1L, B9D1, IFT46, CAPN13, DDX50, NLRP9, FREM2, SERPINB8, MZT1, FAM8A1, TMIGD1, ABCG2, FTMT, SPINDOC,
MS4A13, TTC23L, LYPD4, STK36, FADS2, GPM6A, ALDH4A1, DDO, CCR10, DAPP1, FGF16, CCER1, MUSK, NUP214, DNAJB13, MROH6, SIN3A, PRXL2A, PCNX3, PRR18, EXOSC5, MDM4, DNAI1, SPEF2, DNAJA3,
CRYBG3, C1orf162, TBCD, HUWE1, KIAA0040, SLC15A4, CMA1, GRIN2D, TNFSF8, RIMOC1, DYNLT5, HAAO, HPF1, MB, ODAD1, AGMO, AGXT2, TBKBP1, RP1L1, RRAS, RSPH14, MTRFR, GNAI2, CCL25, MPEG1,
MIA, LYPD5, TMEM52, VPS33B, COL5A3, SUCO, NECTIN2, SLC38A10, QPCTL, GPR151, CLNK, PCDHGB3, ACTR1B, GP1BB, PREPL, MIX23, SCAF11, ATP6V0E2, C10orf53, ZBTB7B, TEKT1, NMRAL1, ZNF354B, PTPDC1, FANCD2OS,
SNAPIN, ANKRD13D, MAPK8IP3, SLF1, NBAS, SH2D7, SEBOX, CRISPLD1, ZFYVE16, MFSD1, PMPCA, ZNRF4, CAPN6, KREMEN1, PAIP2, CCDC27, NOS2, NEDD9, DRC5, RPL13, CCDC57, AGXT, ZNF606, ZNF91, PNMA5,
CHIT1, CDH5, PSMC3IP, SF3A3, TMTC4, CLEC4G, ADAM21, KLK14, OR2B11, VWA5B1, TSKU, IDUA, PRPS2, ARHGEF10, ALOXE3, TSHZ2, ZNF384, ARFGAP2, TP53I13, ACMSD, DMRTB1, ZKSCAN5, PPP2R3A, IFITM3, UBE2U,
GBP7, GPC5, IFRD2, NPTX2, NLRC5, CABCOCO1, CCDC90B, FXYD6, ALPI, GPBP1, ANKRD23, TSR2, PISD, ASL, NOVA1, HSPH1, ASPA, FRMD4A, SEPTIN12, NIPAL3, ARHGEF28, CD83, KIAA0825, MYO15A, VPS36,
BCL2A1, WFDC1, COLGALT1, ACOX1, PSMG3, RHPN1, C8orf82, GIMAP1-GIMAP5, TPPP3, ZFP57, HIF3A, LRRN4, BEND7, ANTXR2, WDR77, SKP2, FAM234A, CDH20, PTPN1, PPEF2, DOP1B, WRN, FLNC, NFATC3, MINDY4,
CEBPG, DGKQ, PHF7, CHCHD4, YAE1, AHCTF1, SIX5, JAK1, PRKX, DLEC1, LCTL, NPEPL1, DVL1, SEMA6C, AKNA, ZBTB10, CCL17, KIF24, SLC67A1, LGALS3BP, RCN2, GRIK4, USF1, OR4E2, FAM229B,
TM7SF3, LCN9, ZPLD1, SS18, GPR141, ADAMTS6, EBPL, CST11, STK33, UVSSA, ASCC1, TMEM160, ID1, SLC5A9, DNAJC27, GLYCTK, GNRHR, INHBE, NAP1L5, MCOLN1, DNAJC3, PDLIM4, BRMS1L, NPAS1, CCDC13,
RDH10, SLC27A1, MRPL4, TUBAL3, MRC1, KCTD18, MKI67, OTX2, FZD6, SPECC1L, LRRC3B, TTLL9, FFAR2, USP40, ERCC6L2, H2AC15, CNMD, TRAF3IP2, STX7, EQTN, RTCB, ATXN1, DYNLRB2, REG3A, PAX6,
ABCC4, POFUT2, ACTL6A, PLAU, ENTPD5, ACSM2A, SCTR, NRN1L, DNAI4, AIDA, RBPMS2, EPCIP, BBS9, LRRC43, GPR61, RXFP4, NHLH2, TCEANC, DCTN1, EAF2, TMEM170A, NUDT11, TAF1, YWHAQ, CHORDC1,
RSBN1L, EIF3G, HPSE2, AK4, TICAM1, PCDHGA4, ZNF496, WDFY1, MRPS33, IGSF8, TNFSF13, CYP2C18, PATZ1, LRRC10B, ADH4, CYTH2, GPRC5C, IQCF1, TMEM47, TACR1, PLA2G4E, CECR2, PPY, RAB33A, SMYD3,
CACHD1, BRME1, ZBTB7C, PRPS1L1, RFX6, MALL, CSTF2, PRAM1, PEAR1, EXOC3L4, PSMB4, ZBTB2, NAP1L3, CDH19, KBTBD4, LEP, ATP13A5, PAPSS2, CUEDC1, CLU, NANOG, CCDC39, UGDH, KRT81, DNAH7,
CERS3, PSD4, EPOR, SYT4, USP9X, MNAT1, PAMR1, HYOU1, SERPINF2, ZFHX4, RPL6, LRCOL1, SAT2, HACD4, STRA13, CSPP1, WDR91, PLIN3, HYCC1, CEP112, MXRA8, COL16A1, ATP6V1C1, UGT3A1, SLITRK6,
H1-2, TRIM55, FLYWCH1, SLC9B1, YARS2, TRIM63, RD3, GZMK, IL18RAP, FAM185A, COBLL1, SLC7A11, MRPS24, PRSS35, NKTR, OAT, IL4I1, SMIM5, RTKN, VSIR, WFIKKN2, ZNF521, ADGRG3, MTNAP1, SLC16A13,
FAM20B, MRPL13, MINAR2, SSR1, BLTP1, GPR35, CHST9, TMEM190, SCNN1A, FOXF2, JHY, PPARGC1B, SLC6A11, PKIA, PIM2, FKBP10, SNX9, GYS2, BACE1, CCDC78, C7orf25, ZNF726, SCGN, C1orf50, ST8SIA2,
FARSB, AKR7A2, APOBEC3B, BLK, AMTN, ALDH16A1, PHLPP2, RRH, MR1, KISS1, TMEM126A, C16orf95, RCHY1, ADGRF4, RBKS, PLOD1, PITHD1, BPIFC, MAB21L3, TLCD4, VPS51, BPIFA3, RNF169, CIB2, TMEM67,
CDC42BPG, ARHGAP19, PNMA3, CREBRF, PCDHGA5, TRIM21, INMT, DNAH11, XBP1, COG4, FCGR2B, QPRT, MMP12, IFT38, OR3A3, WHR1, LAMP3, VRK2, PRPF19, TRIM10, PRSS45P, ARB2A, CALML5, WDR38, TCOF1,
LRAT, TEX26, PPARD, KLRG2, BARHL2, MAGEE1, MID1IP1, FAM181B, CREBZF, PCDHGB5, TRIB3, TRPM7, HFE, TEX35, RCN1, AKAP13, CCDC177, OPALIN, DXO, CIMAP1C, CD63, KRT36, TBX6, SNAPC5, CD82,
CYP2J2, ZNF616, FAM221A, PCF11, SAMD11, BPNT2, OR1Q1, FAM169A, LSG1, L3MBTL4, PPP1R3F, EFHC1, FZD7, KLRD1, PPIG, UBE2O, PRPF6, DUS3L, KRT71, RPL15, PHYH, ICA1L, SPAG7, TRPM1, SCARF2,
RNF215, CLEC1B, STXBP4, WDHD1, CFAP126, MAP4K1, BCLAF3, DUS2, FZD10, MCM7, LTBP3, CUBN, UGT2B7, CXCR1, VAX2, VAMP4, FARSA, NIPAL4, AK7, SERPINB12, PPWD1, HNF4G, LIN37, HDAC11, ZSCAN26,
PDAP1, EMP2, IVD, TMEM53, DNAI2, ZNF648, SUSD2, HNRNPLL, GJA1, GSTP1, GTPBP1, AMOTL2, CDC23, ELL3, RPL11, RIMKLB, ADGRG2, CABP5, LOC102723899, SLC8A3, OBI1, IP6K1, ZNF277, CNTNAP4, GID4,
MKLN1, PLEKHM3, RIN3, PITX1, SLC39A12, SLC22A13, NEU4, TTLL3, TBX22, CLTRN, TYK2, PDGFRA, GPR37L1, DRC11, SAMD3, RAB31, CCDC121, EPB41L1, METTL27, ALDOC, MUC15, GALNT6, PGLYRP3, TVP23B, PCDHGA10,
ANKDD1B, F2RL3, CGA, FBXO25, ECE2, FBXO10, MYO9A, SH3GL1, MYCBP2, BNIP3L, ANKRD52, NRG3, ZBTB4, SDR16C5, UBE2J1, IK, PADI2, AP3M1, SPSB3, KLHL18, SGPL1, MTDH, AXDND1, DBI, TCF12,
NTN3, PPT2, FBXW8, CCNL1, DYNLT1, TEDDM1, GSPT2, C12orf60, EIF4EBP3, ACSL4, RNASET2, PARP10, LIPE, PRKCQ, CEP192, PARP4, CDON, ELF1, ZNF628, ANKRD28, MRPL33, MSL3, COMMD10, KCNK7, PLPP2,
CTBP1, KMT5B, ZFP41, SELENOS, SNRPA1, PSMD4, KRT17, CTSC, TTC28, FERMT1, GPR55, HYAL2, CYSLTR1, CXCL10, ECT2, SLC1A6, BLTP2, CDH24, HSPA5, GLI2, MAU2, KIF13A, LIN7C, TAFA5, CTNS,
ZNF692, DKK2, LRFN5, RPL24, OSM, ACAD10, ST13, CIDEA, IGDCC3, CFH, LIG4, SUPT4H1, SLC25A21, OPRL1, UGT2A1, COMTD1, INTS8, MAGT1, CD79A, MMUT, PLEKHH2, SRD5A3, MBOAT7, BIRC6, NUB1,
COPS7A, LIMD1, ATP13A1, ZNF592, FADS3, CD300LB, ARCN1, ETNK1, NR2C2, CRAMP1, CRELD1, RHBG, DSG2, RBBP4, PPP1R3D, TRIM31, ZNF280D, EIF3I, EPYC, TMBIM1, ELP2, ARHGEF15, RIC1, PLCG1, ZFYVE21,
EFCC1, ERBB4, FAM170A, LTAP1, KLHL14, ITM2B, SLC26A5, FBXW11, GNG10, VEZF1, C1QTNF3, IL5RA, DCSTAMP, SLC17A9, BZW1, APEH, CRYGD, NUDT2, C18orf54, BLTP3A, UBXN10, HDAC6, NOS3, JAM3, SLC24A1,
PCSK4, PPM1A, CAVIN4, ATF7, LAMC3, CCDC47, SLC1A5, ZNF605, ZW10, PHLPP1, ZNF800, ADCY7, SPACA7, PLK5, ZAN, NXN, CAPSL

Low expression (531):
KCNQ4, GATB, TRIM54, ZDHHC16, U2SURP, EGLN2, RCOR1, ABCA8, ULK4, GTF2H1, SMYD1, KRT23, TAL2, ST6GALNAC6, THG1L, DVL2, SYNRG, C5orf47, ADRB2, TMEM140, C8orf33, HSPA14, ZC3HC1, THAP7, AFM,
PFKFB4, MGAT4B, SATB2, YJU2B, ANGPTL2, TCAF2, RUNDC1, SHB, COQ10B, CEP162, ROR2, NCSTN, LSM4, PAK6, TSLIG3B, HNRNPU, HTR3B, GCM1, KPLCE, GPT, MAN2A2, TAF2, ADORA2B, VCPIP1, BTG3,
NXNL2, NUAK1, MAIP1, BRMS1, SLC7A2, ABCC8, POC1A, NOL8, RRP36, SYCN, TLE4, MECOM, ECM1, NEUROG2, GPR21, CASP3, POLR3GL, SMCR8, OR13G1, LRRC73, POF1B, TMC2, PRKCI, GSTM5, KCNV1,
CNDP2, UCK2, TRMT6, SLC27A5, TAOK3, RBAK, TMEM139, NIBAN1, DSE, CYB5R1, NQO2, CRISPLD2, CFAP298, RTL3, PDE10A, PTK2B, RMND5B, GCM2, AK9, PRP4K, IL17RD, MAPKAP1, TBX15, MFAP4, ZSCAN10,
TWF1, TM9SF2, RNF139, MYO5B, CCL21, TEAD4, FHL2, NCOA2, ALPL, RAB7B, ARHGEF9, SLC12A8, UNC119B, MTPN, PKP2, SLC25A30, GYPC, OAZ2, TXLNA, OPA3, TPK1, TMCC3, CPAP, IGSF23, HMG20B,
NABP2, DCUN1D3, GGT6, COL14A1, TBR1, LRFN4, SYCE2, C1QTNF12, TSC22D2, LHX6, CEP95, DMRT2, CCL20, TUSC2, DFFA, GPAT2, POP5, ZNF613, TBCK, BAX, BUD23, POLR3C, MTMR2, CXCL16, IGF2BP3,
UBA7, FBLN5, AKAP3, SNRPB2, IL7, TFEC, SCMH1, DGLUCY, PSMB7, LRRC26, NASP, RNF40, SNX7, CIMIP6, DLGAP1, SPATA19, SF3B5, PCDHGC5, TGM5, PCDHB15, MUTYH, RBPJL, SF3B3, AMBRA1, PLA2G4D,
TRH, CD177, GDI2, RUFY4, HPSE, LPIN3, ZBTB18, SOST, SLK, UGT1A1, ELOVL3, RAPGEF3, DEPP1, NIPSNAP3A, NANOS2, NR1H3, USH1C, KHDRBS1, TOMM40L, WWC1, USP15, SOFU1, PRKCSH, TRDMT1, BDKRB2,
GDF2, FTSJ1, RNF213, ZNF287, BICDL1, SDF2L1, LYSMD1, ADAMTS8, ESRP1, ANKZF1, MCRS1, CD302, BRD2, ATF6, TMEM62, ZFAT, BZW2, ZFC3H1, MEGF10, PCTP, GTF3C4, RNF167, FABP4, HYCC2, CLMP,
STRA6, G0S2, PCDHAC1, GRAMD1B, ZNF750, SLC25A22, SIGLEC10, CNKSR2, GANC, HENMT1, HDLBP, TMEM128, GBA2, TATDN1, PDCD11, RASSF7, FGFR1OP2, SLC28A2, TOPBP1, GSDMA, P2RY2, AZIN1, SLC4A10, RPS6KL1, NAA60,
SAA1, HDDC2, SH3BGRL, HEPH, CACNB4, APOBEC4, SPATA13, HCFC1R1, CRABP2, ATG9A, NSUN5, TBC1D12, RECQL, RRAGA, CANT1, GPR34, E2F4, FPR2, FAM78A, USP13, PPP3R1, HS3ST1, NBEAL2, GSTO1, SETD7,
ZNF668, GLIS1, TMCO5A, CRTAP, PROZ, APBA2, CSNK2B, PFN4, IQCC, OCEL1, SPTLC3, STN1, CSRNP1, POLD4, TMEM205, TLR5, ELOC, PSCA, TSPEAR, CD226, ZBTB38, ABCB6, MICU1, C3orf38, MAP3K1,
NMRK1, ITIH4, ADAMTS17, LRRIQ1, INTS6L, RORC, DHDH, UGT2B10, XDH, ZCCHC8, PPL, EXOSC6, MARS1, B4GALT2, ZNHIT1, TMEM120A, MRPS21, PRRG4, CLEC6A, ANKRD16, SMYD5, PRELID3A, CIAPIN1, PHLDA2, LCMT1,
SLC35B4, CZIB, PDILT, KLHL12, SENP1, GTF2F2, C2orf69, NIFK, ESPNL, NHP2, STK26, PROSER1, VPS37B, TBL3, MTA2, MKKS, BCHE, ZG16, TNN, ODF4, NIPBL, ZNF148, THBS2, JADE1, TUT7,
TBCCD1, GBGT1, MYSM1, FER1L5, GFM2, REL, ADGRB1, MEI1, PCLO, ZBP1, GPN2, CIP2A, MARK2, STARD3, MEF2D, ZDHHC2, DOK4, NUDT9, RARRES1, SPDL1, URB2, MYLK4, CENPN, NSD1, MCEE,
CCPG1, GALNT18, MYO1F, YBX1, INSM1, PLAG1, ZNF322, TFB1M, RAB3GAP2, MYL1, SHMT2, APLF, FKBP8, S1PR4, SPTLC1, TRAPPC2, PHTF1, KCNA3, DMP1, UQCC6, ARPC2, SNUPN, TNNT3, DPP7, VPS4A,
HNRNPH2, CFD, ZIK1, EIF2B4, USP1, ADORA1, MMP19, MFAP1, POC5, KRT6B, PRSS21, CSNK1D, LOC100505478, ITGBL1, TLX3, IAPP, CCDC157, SORBS2, MRPL55, TCF23, SIPA1L3, SAPCD2, LARP4B, CYP2U1, ADAT1,
ANKRD22, JAK3, AHSG, CD3E, ZBTB43, EPC2, TMEM26, STUB1, IPMK, MED10, SUGCT, TCL1A, SCP2, ENGASE, NDUFA2, ACTRT2, BCL2L13, TAS2R39, ENDOU, TMUB1, NANP, PCDHB1, LYPLA2, MRPS18B, ZXDC,
ENTR1, SLC27A3, INO80C, LUC7L, SLC25A16, TM6SF1, CCDC85A, MINDY2, HYAL3, S100A14, THOP1, PSMD2, VAMP7, CCDC42, PLPPR5, NAALAD2, SYTL5, CYP1A2, MAT1A, PEAK1, CCDC198, SIX1, CRH, XPO7, NFATC4,
GAB2, SERPINB7, CENPL, WDR5B, ZDHHC11, DHX34, SNX18, DGKH, UBE2B, OLFML2B, GCDH, MYO5C, FAM149B1, RASAL2, CPLX4, KCTD15, MED23, CIZ1, GEN1, XPNPEP1, GPR174, KIN, AP3S1, EVC2, ACAP3,
OOSP2, CRY2, RANBP17, BFAR, LIPI, SCAMP4, MIEN1, FAM228A, C1orf116, AMDHD1, HSPE1, FZD5, METTL23, IGF2BP2, VPS53, BORCS8, MYADM, PPP1R9B, ZNF267, ATF4, MRPL38, MGST2, IBTK, IFNGR2, CCS,
PDE11A, PCDH8, DNMBP, MTF1, RALY, TM7SF2

Set: periventricular stratum of JcPL
